# Abnormality Of The Head

Organism: Homo sapiens
Source: Harmonizome dataset DisGeNET Gene-Disease Associations
Set type: disease
Association: gene-disease associations curated from genetic association studies
Measurement: genetic association by data aggregation from genome-wide association and other genetic association studies

An abnormality of the head. (Human Phenotype Ontology, HP_0000234)

Genes (9):
- CDC73 (cell division cycle 73)
- FBXW11 (F-box and WD repeat domain containing 11)
- MMP13 (matrix metallopeptidase 13)
- PICK1 (protein interacting with PRKCA 1)
- PIGB (phosphatidylinositol glycan anchor biosynthesis class B)
- SEPTIN12 (septin 12)
- THAP1 (THAP domain containing 1)
- UBE3A (ubiquitin protein ligase E3A)
- ZPBP (zona pellucida binding protein)

Link: https://www.disgenet.org/browser/0/1/0/C4021812
